Organism: Homo sapiens
Source: Harmonizome dataset HMDB Metabolites of Enzymes
Set type: metabolite
Association: protein-metabolite associations by manual literature curation
Measurement: association by literature curation

Genes (34):
APOA1, APOA4, APOA5, APOB, APOC3, APOE, CD36, CEL, CES1, CETP, CPT1A, CPT1B, CPT2, DGAT1, DGAT2, LIPA, LIPC, LIPE, LIPF, LIPG, LPL, MGLL, MOGAT1, MOGAT2, MOGAT3,
MTTP, P4HB, PLB1, PNLIP, PNLIPRP1, PNLIPRP2, PNPLA3, PNPLA4, SLC27A1

Gene set: TG(18:4(6Z,9Z,12Z,15Z)/20:2n6/18:4(6Z,9Z,12Z,15Z))
Link: http://www.hmdb.ca/metabolites/HMDB55459
